Compound: D-serine
Species: Homo sapiens
Database: DSigDB
Evidence: text mining of abstracts

Genes named with it (13):
- NDOR1 (NADPH dependent diflavin oxidoreductase 1): PMID 20828614, 19695284, 20195697, 22151352, 19751394, 20739572
- UGCG (UDP-glucose ceramide glucosyltransferase): PMID 19887019, 20374282, 22113087, 20303337, 22763616, 23027421
- SHBG (sex hormone binding globulin): PMID 22990841, 20851062, 21458638, 21956570, 21956573, 23566269
- DDO (D-aspartate oxidase): PMID 21956578, 24813315, 23835041, 20564561, 22851050, 21757409
- IKBKG (inhibitor of nuclear factor kappa B kinase regulatory subunit gamma): PMID 20493854, 22990841, 21029376, 22609571, 22521586, 23630460
- RHO (rhodopsin): PMID 20969576, 22041185, 20374282, 24068757, 19968757, 22128843
- SLC25A20 (solute carrier family 25 member 20): PMID 20352095, 23761909, 22230264, 20075918, 24312364, 19800712
- DAOA (D-amino acid oxidase activator): PMID 21679769, 24362575, 21295046, 21391259, 21391259, 23286827
- GRIN2B (glutamate ionotropic receptor NMDA type subunit 2B): PMID 20739572, 22233892, 23089362, 23359671, 20962769, 21992750
- ATP8A2 (ATPase phospholipid transporting 8A2): PMID 22669630, 22811669, 20148679, 20300101, 21775603, 23876310
- TRIP4 (thyroid hormone receptor interactor 4): PMID 21592122, 20074644, 23417484, 23426681, 24266811, 23581544
- PGD (phosphogluconate dehydrogenase): PMID 23884950, 22566694, 20966073, 21878319, 21878319, 22686449
- BORA (BORA aurora kinase A activator): PMID 21094213, 20962769, 20880830, 21226316, 22987851, 20045056
